Organism: Homo sapiens
Source: ChEA3 tissue library, innate immunity
Content: genes co-expressed with the factor in samples of this tissue

Co-expressed genes (300):
VSIR, RASGRP4, GIMAP1, REEP4, PYCARD, ARRDC1, RGS19, OPRL1, STX10, SIRPB2, PSTPIP1, NAPRT, C16orf86, LIMD2, SHKBP1, CMTM7, CD33, FRAT1, CTDSP1, TMEM256-PLSCR3, ANG, ARHGAP9, NFAM1, CIDEB, LRRC25,
STXBP2, VPS28, CD14, C1orf162, TOR2A, IMPDH1, GPSM3, SASH3, PNPLA2, RIN1, TSPO, BCKDK, SIPA1, PTPN18, NMRAL1, WAS, SELPLG, PEAK3, SLX1B, CSF3R, FES, ABHD8, GRK2, LST1, TMEM205,
STING1, ABTB1, FRAT2, GPBAR1, COTL1, RAB34, ARF5, HCLS1, RNF166, TACC3, ZDHHC12, GIMAP1-GIMAP5, S100A8, LTB4R, DOK2, TAFAZZIN, S100A9, TNFSF13, B3GALT4, ZNF524, TADA3, BST1, SULT1A4, MRPL43, AGPAT2,
ALDH16A1, PHKG2, UNC119, DENND1A, CNPY3, MVB12A, AC011380.8, TK2, RP11-848G14.5, SIGIRR, GMFG, ARHGAP4, LTBR, YIF1B, NHLRC4, NPEPL1, MSRB1, TIPE2, CD300C, CORO7, CYB561D2, BIN2, DEF6, CEACAM4, TMEM71,
MBOAT7, CATSPER1, CD1D, CPPED1, IL17RC, MYO1F, RIN3, RGL2, HIGD2A, CORO1B, OXLD1, TST, ADISSP, RNASE6, HRH2, MIF4GD, CORO1A, TRABD, AMPD2, ASB13, SPSB3, YPEL3, WDR83OS, DNAJC4, FCN1,
ARPC1B, ATP5MC2, ORAI3, AOAH, ARL11, NFE2, SIRPB1, NDUFS7, LSM10, FZD2, ARRB2, ROGDI, KIAA2013, NME3, SULT1A1, AGTRAP, GLI4, IFFO1, C19orf38, THEMIS2, SIGLEC22P, RNPEPL1, LILRA1, NINJ2, TKT,
MPST, CCND3, OCEL1, CFP, PARL, SLC25A11, AIFM3, SCAND1, NCKAP5L, FPR1, MXD3, CRISPLD2, GSTK1, PIH1D1, DHRS4, SLC46A2, NLRP12, AIP, CD244, IDH3G, HACD4, PGLS, TSGA10IP, RAB24, INPP5K,
VPS51, NR1H2, PARVG, EPOR, COMMD9, RP11-903H12.5, CCDC22, CIMAP1B, ANKRD13D, STK16, CARD19, MNDA, DBNDD2, PTPA, CARS2, KLHDC3, GABARAP, SPHK2, NAGK, RPUSD1, HAL, TRAPPC1, MRPL55, RHOG, HEBP2,
ILK, DBP, MAPKAPK3, GNAI2, PPM1M, B9D2, RNASEK, COPE, XKR8, SULT1A3, ASGR1, PLP2, DNTTIP1, FAM156B, IER2, S100A12, SHARPIN, RGS14, TSEN34, TBXAS1, SIGLEC14, TMEM39B, NDUFAF3, LILRA2, ACOT8,
POLL, RASAL3, RGS18, SLC38A10, RP13-726E6.2, DEF8, PIGQ, PADI4, SLC12A9, TSPAN16, DAGLB, LRCH4, ICAM3, KAT8, PIGS, TMUB2, CYP2S1, COMT, JTB, TSPAN32, OSCAR, GSTP1, LINGO3, NOL12, PLB1,
CACNA2D4, PSENEN, DEDD2, RP4-576H24.2, TMEM175, UNC13D, NRM, ARRDC2, TMEM179B, BOLA1, CTD-3214H19.16, VIPR1, TSKS, UBL7, RAB32, MRPL34, RAB1B, SURF1, CYP2T1P, LAMTOR4, GMPR2, TMEM219, NAGA, ZNF511, HBA1,
HBB, TMEM129, ANKRD35, CCDC28A, PAK1, TUBGCP2, GNB2, CMTM3, NHSL2, ARHGAP45, PPM1F, GPAA1, TLR5, ARHGEF1, DOK1, SLC67A1, RPL7AP64, PDLIM2, ADHFE1, RBP7, PKN1, RNASE2, TNFRSF1A, ARHGAP30, TWF2

Transcription factor: ZNF467 (zinc finger protein 467)
